# eye disc

Organism: Drosophila melanogaster
Source: FlyBase phenotype annotations (phenotypic class, or the anatomical structure affected)

Anterior, bulbous portion of the eye-antennal disc that gives rise to the eye as well as contributing to the head capsule (Cohen, 1993).

Genes whose perturbation gives this phenotype (258):
- Csk: Csk<S030003> (somatic clone) PMID:16399076
- rst: rst<6> PMID:15788453
- CG1317: CG1317<Δ6-1> (somatic clone) PMID:32559195
- DCP2: DCP2<tb> (third instar larval stage) PMID:32591349
- MENE-X46: MENE-X46<X46> (somatic clone) PMID:17947427
- BRWD3: BRWD3<PX2> (somatic clone) PMID:16904300
- upd1: upd1<GMR.PB> PMID:14668372; upd1<GMR.PB> PMID:19504457
- E2f1: E2f1<91> PMID:10603353; E2f1<rM729> PMID:10603353; E2f1<rM729> (somatic clone) PMID:15809035; 1 more
- Ret: Ret<MEN2B.GMR> PMID:15965261
- heca: heca<del> (somatic clone, nutrition conditional) PMID:30650363
- Vps28: Vps28<D2> (somatic clone, third instar larval stage) PMID:27056762
- Cks85A: Cks85A<ex15> (third instar larval stage, heat sensitive) PMID:21827746
- Uba1: Uba1<A1> (cell non-autonomous, somatic clone) PMID:19366732; Uba1<s3484> (somatic clone) PMID:18045837; Uba1<D6> (pupal stage, somatic clone) PMID:18045837
- capt: capt<E636> (somatic clone) PMID:10847682; capt<40-42> (somatic clone) PMID:17947427; capt<E593> (somatic clone) PMID:10847682
- eya: eya<1> (somatic clone) PMID:9716539; eya<cli-IID> (somatic clone) PMID:9428512; eya<1> (third instar larval stage) PMID:8431945; 1 more
- Optix: Optix<1> (somatic clone) PMID:23792115
- Atx2: Atx2<X1> (somatic clone) PMID:12524342
- SCCRO4: SCCRO4<UAS.Tag:MYC> (somatic clone, third instar larval stage) PMID:26792857
- Atg1: Atg1<K.GMR> (third instar larval stage) PMID:17952025
- hh: hh<rJ413> (somatic clone) PMID:12421709; hh<ts2> (somatic clone) PMID:11057905; hh<ts2> PMID:11057905
- dsh: dsh<3> (somatic clone) PMID:15020417
- Egm: Egm<1> PMID:16434470
- Kr: Kr<If-1> PMID:1634999
- ago: ago<3> (pupal stage, somatic clone) PMID:11565033
- aop: aop<unspecified> (somatic clone) PMID:21869817
- pros: pros<17> (larval stage, somatic clone) PMID:21552484
- hid: hid<GMR.PG> (third instar larval stage) PMID:22964637; hid<GMR.PG> PMID:16980627; hid<GMR.PG> PMID:16168982; 11 more
- RnrL: RnrL<A4B5> (conditional) PMID:21926302
- Traf4: Traf4<ex1> PMID:14585960
- Ubr3: Ubr3<1> (somatic clone) PMID:25146930
- dve: dve<01738> (larval stage, somatic clone) PMID:38588419
- Pak: Pak<GMR.Tag:Myr(Src64B)> PMID:10399914
- arr: arr<63D> (somatic clone) PMID:15020417
- Caf1-55: Caf1-55<short> (somatic clone, third instar larval stage) PMID:21490066; Caf1-55<p55-1> (larval stage, somatic clone) PMID:22241697
- AP-2mu: AP-2μ<NN20> (somatic clone) PMID:17947427
- unk: unk<ex24> (somatic clone) PMID:30650363
- Doa (Darkener of apricot): Doa<KG09056> (somatic clone) PMID:19546319
- mre11: mre11<Δ35K1> (third instar larval stage, conditional) PMID:29695495
- wts (warts): wts<WW8> (somatic clone) PMID:17947427; wts<x1> (somatic clone) PMID:20951343; wts<GG19> (somatic clone) PMID:17947427; 4 more
- Hsp83: Hsp83<6-55> (somatic clone, third instar larval stage) PMID:24086162
- Dronc: Dronc<I24> (somatic clone) PMID:15800001
- Dic61B: Dic61B<ms21> PMID:17114940
- Skp2: Skp2<ex9> (third instar larval stage) PMID:21827746
- scrib: scrib<1> (somatic clone - tissue specific) PMID:33919765; scrib<673> (somatic clone) PMID:23708122; scrib<673> (somatic clone) PMID:17947427; 4 more
- sca: sca<UM2> PMID:1634999; sca<unspecified> PMID:1726564; sca<WB1> PMID:1634999; 2 more
- ND-PDSW: ND-PDSW<k10101> (somatic clone) PMID:16849596
- pie: pie<EB3> PMID:1634999; pie<CB6> PMID:1634999; pie<E1-16> (somatic clone) PMID:25959206
- dlg1: dlg1<6C2> (somatic clone, third instar larval stage) PMID:22095083
- shtd: shtd<1> PMID:17689521
- Vav: Vav<3> (third instar larval stage) PMID:25813543; Vav<2> (third instar larval stage) PMID:25813543
- sav: sav<shrp-1> (cell autonomous, somatic clone) PMID:12421711; sav<3> (somatic clone) PMID:12202036; sav<shrp-4> (somatic clone) PMID:12421711; 2 more
- shrb: shrb<O3> (somatic clone, third instar larval stage) PMID:27056762; shrb<G5> (cell non-autonomous, somatic clone) PMID:23406899
- yki: yki<B5> (somatic clone, third instar larval stage) PMID:19584286; yki<UAS.cHa> (somatic clone) PMID:23725764; yki<B5> (somatic clone) PMID:19882738; 3 more
- sds22: sds22<Δ2.8> (somatic clone) PMID:21399659
- csw: csw<1> PMID:11782402; csw<8C7> (somatic clone, third instar larval stage) PMID:22095083; csw<CS.hs.2sev> PMID:11782402
- lilli: lilli<4U5> (somatic clone) PMID:11171403
- pnt (pointed): pnt<Δ88> (somatic clone) PMID:12447387; pnt<p2p3> (somatic clone - tissue specific) PMID:33253156
- rpr: rpr<GMR.PW> PMID:10747059; rpr<GMR.PW> (larval stage) PMID:26542461
- pcm (pacman): pcm<14> (third instar larval stage) PMID:25836675
- Ciao1: Ciao1<Δ60> (somatic clone, third instar larval stage) PMID:32404863
- Alg3: Alg3<tid1> (somatic clone) PMID:29870719; Alg3<tid2> (somatic clone) PMID:29870719
- Hrs: Hrs<4-19-3> (somatic clone, third instar larval stage) PMID:27056762; Hrs<5-14-3> (somatic clone, third instar larval stage) PMID:27056762; Hrs<D28> (somatic clone, third instar larval stage) PMID:27056762; 1 more
- mRpL17: mRpL17<KG06809> (somatic clone) PMID:16849596
- Hsc70-4: Hsc70-4<HS1-25> PMID:12427870
- baz: baz<4> (pupal stage) PMID:25725070; baz<815-8> (pupal stage) PMID:25725070
- Tsc1: Tsc1<R453X> (somatic clone) PMID:20808898; Tsc1<Q600X> (somatic clone) PMID:11348592; Tsc1<unspecified> (ectopic, somatic clone) PMID:11348591; 3 more
- aPKC: aPKC<k06403> PMID:14657233; aPKC<as4> (drug conditional) PMID:30635282
- PolrMT (RNA polymerase mitochondrial): PolrMT<A4A7> (conditional) PMID:21926302
- lqfR: lqfR<03685> PMID:19376106; lqfR<Δ117> (somatic clone) PMID:19376106
- ATPsynD: ATPsynD<JR92> (somatic clone) PMID:16849596; ATPsynD<JV115> (somatic clone) PMID:16849596; ATPsynD<JR238> (somatic clone) PMID:16849596
- put: put<10460> (posterior, somatic clone) PMID:9716539; put<J2.12> (somatic clone) PMID:11290291
- Rbf: Rbf<15aΔ> (somatic clone, third instar larval stage) PMID:19100727; Rbf<15aΔ> (somatic clone, third instar larval stage) PMID:27056762; Rbf<15aΔ> (somatic clone, third instar larval stage) PMID:19744473; 7 more
- sv: sv<spa-pol> PMID:12690448; sv<spa-p65> PMID:12690448
- Dg: Dg<323> (cell non-autonomous, somatic clone, third instar larval stage) PMID:17215867; Dg<323> (cell autonomous, somatic clone, third instar larval stage) PMID:17215867
- JV282: JV282<JV282> (somatic clone) PMID:16849596
- COX5A: COX5A<JP785> (somatic clone) PMID:16849596
- Mitf: Mitf<129> (larval stage) PMID:38776620
- Drice: Drice<17> PMID:16645642; Drice<Δ2C8> PMID:16980627; Drice<17> (somatic clone) PMID:16645642
- skd (skuld): skd<T13> PMID:11171343; skd<T413> PMID:11171343; skd<T606> PMID:11171343
- hfp: hfp<EP3058> PMID:14993190
- mop: mop<T612> (somatic clone) PMID:18434417
- CtBP: CtBP<87De-10> (somatic clone - Minute background) PMID:20730908
- mei-41: mei-41<29D> (conditional) PMID:14711410
- Arp2: Arp2<casa> (somatic clone, third instar larval stage) PMID:22095083
- Stam: Stam<2L3297> (somatic clone, third instar larval stage) PMID:27056762; Stam<19> (somatic clone, third instar larval stage) PMID:27056762
- ato: ato<3> (larval stage, somatic clone) PMID:11257224; ato<1> PMID:15496446; ato<1> PMID:15084454
- Nct (Nicastrin): Nct<ST1> (wandering third instar larval stage) PMID:16145661; Nct<ST2> (wandering third instar larval stage) PMID:16145661; Nct<ST3> (somatic clone, wandering third instar larval stage) PMID:16145661; 1 more
- JV166: JV166<JV166> (somatic clone) PMID:16849596
- ptc: ptc<5> PMID:7671795; ptc<5> PMID:9431805; ptc<S2> (somatic clone) PMID:17981140
- Dark: Dark<2> PMID:16533943; Dark<1> PMID:16533943
- Rbsn-5: Rbsn-5<40-3> (somatic clone) PMID:18685079; Rbsn-5<X17> (somatic clone) PMID:18685079; Rbsn-5<40-3> (somatic clone) PMID:17947427
- MENE(3R)-E: MENE(3R)-E<PP6> (somatic clone) PMID:17947427
- CkIalpha: CkIα<8B12> (somatic clone, third instar larval stage) PMID:22095083
- Dcr-1: Dcr-1<Q1147X> (somatic clone) PMID:19047376
- mTor: mTor<ΔP> (somatic clone, third instar larval stage) PMID:28829944; mTor<ΔP> (somatic clone) PMID:18474623
- MENE-Z33: MENE-Z33<Z33> (somatic clone) PMID:17947427
- rh (roughish): rh<1> PMID:1634999
- Pi3K59F: Pi3K59F<Δm22> (somatic clone) PMID:18474623
- CycA: CycA<C8LR1> (somatic clone, third instar larval stage) PMID:28829944; CycA<hs.PK> (third instar larval stage) PMID:9000053
- Syx7: Syx7<1> (somatic clone) PMID:17947427
- bowl: bowl<1> (somatic clone) PMID:17021046
- MENE(3R)-A: MENE(3R)-A<ZZ13> (somatic clone) PMID:17947427; MENE(3R)-A<SS6> (somatic clone) PMID:17947427
- spin: spin<10403> (third instar larval stage) PMID:21562262; spin<k09905> PMID:21562262
- oph: oph<1>; oph<1> (larval stage)
- MENE-W12: MENE-W12<W12> (somatic clone) PMID:17947427
- AP-2alpha: AP-2α<40-31> (somatic clone) PMID:17947427
- Ras85D: Ras85D<x7b> (somatic clone) PMID:11290305; Ras85D<V12.hs> (heat sensitive) PMID:11578858; Ras85D<ΔC40B> (somatic clone, third instar larval stage) PMID:20937772; 3 more
- Myt1: Myt1<GMR.PP> PMID:12072468
- trr: trr<K662X> (somatic clone, third instar larval stage) PMID:23459941
- Vps25: Vps25<N55> (cell non-autonomous, somatic clone) PMID:23406899; Vps25<N55> (somatic clone) PMID:16611691; Vps25<A3> (somatic clone) PMID:17947427; 2 more
- rux (roughex): rux<8> PMID:9811590
- Hrb27C: Hrb27C<J6> (somatic clone, third instar larval stage) PMID:30257938
- hpo: hpo<BF33> (somatic clone) PMID:23999857; hpo<BF33> (somatic clone) PMID:23940457; hpo<42-47> (posterior, somatic clone) PMID:12941273; 1 more
- emei (emei): emei<1> PMID:31649333; emei<2> PMID:31649333; emei<3> PMID:31649333
- kuz: kuz<40-19> (somatic clone) PMID:17947427
- Stat92E: Stat92E<85C9> (somatic clone) PMID:17079268; Stat92E<397> (somatic clone - Minute background) PMID:20072127; Stat92E<06346> (somatic clone - Minute background) PMID:20072127; 1 more
- eIF3e: eIF3e<10547> (somatic clone) PMID:18493598
- stg: stg<hs.PE3> (larval stage) PMID:11257224; stg<hwy> PMID:10452846; stg<hwy>
- amos: amos<Roi-1> PMID:2511049
- slmb: slmb<B93> (somatic clone) PMID:11290291; slmb<3A1> (somatic clone) PMID:17947427
- JV47: JV47<JV47> (somatic clone) PMID:16849596
- grim: grim<hs.PC> PMID:19056894; grim<GMR.PC> (third instar larval stage) PMID:20558283
- Vps4: Vps4<3B1> (somatic clone, third instar larval stage) PMID:25790850
- rin: rin<1> PMID:10725247; rin<2> PMID:10725247
- VhaSFD: VhaSFD<EY04644> (somatic clone) PMID:20460366
- wt: wt<ts>
- puc: puc<E69> (somatic clone) PMID:10903185
- Tgi: Tgi<UAS.B> (somatic clone) PMID:23725764
- CSN1b (COP9 signalosome subunit 1b): CSN1b<T12> (somatic clone, third instar larval stage) PMID:28619822; CSN1b<T942> (somatic clone, third instar larval stage) PMID:28619822
- ex: ex<MGH1> (pupal stage, somatic clone) PMID:17258190; ex<e1> (third instar larval stage) PMID:25728696; ex<e1> (somatic clone) PMID:10727863; 2 more
- mRpL45: mRpL45<JV28> (somatic clone) PMID:16849596
- Inx2: Inx2<G0016> (somatic clone) PMID:28390801
- ttk: ttk<88.GMR.Tag:MYC> PMID:19406115
- drosha: drosha<6M1> (third instar larval stage) PMID:21947201
- Kdm5 (Lysine demethylase 5): Kdm5<I1> (P-stage, somatic clone - tissue specific) PMID:40416947
- N: N<l1N-ts1> (heat sensitive) PMID:21146517; N<l1N-ts1> (heat sensitive) PMID:15809036; N<l1N-ts1> (heat sensitive) PMID:15511643; 3 more
- lok: lok<p6> (conditional) PMID:18845846
- Coq2: Coq2<JV259> (somatic clone) PMID:16849596; Coq2<JP768> (somatic clone) PMID:16849596
- pasha: pasha<KO> (somatic clone) PMID:19047376
- tkv: tkv<5> PMID:9811590; tkv<8> (somatic clone) PMID:16412615
- Axn: Axn<unspecified> (somatic clone) PMID:21869817; Axn<h> (somatic clone) PMID:12403704; Axn<E77> (somatic clone) PMID:11290291; 1 more
- SMC6: SMC6<jnj-R1> (larval stage, conditional) PMID:23555814; SMC6<jnj-X1> (larval stage, conditional) PMID:23555814
- trx: trx<E2> (somatic clone, third instar larval stage) PMID:23459941; trx<67c> (somatic clone) PMID:15020417; trx<E2> (somatic clone) PMID:15020417
- MENE-LL7: MENE-LL7<LL7> (somatic clone) PMID:17947427
- MAGE: MAGE<RZ> (larval stage, conditional) PMID:23555814
- Pc (Polycomb): Pc<T181> (somatic clone) PMID:15020417; Pc<15> (somatic clone) PMID:22096074; Pc<15> (somatic clone) PMID:19749759
- Vha55: Vha55<j2E9> (somatic clone) PMID:20460366
- pnr: pnr<VX6> (ectopic, larval stage, somatic clone) PMID:38588419; pnr<VX6> (dorsal, somatic clone) PMID:15976174; pnr<VX6> (dorsal, somatic clone) PMID:10662640; 1 more
- Cchl: Cchl<JV56> (somatic clone) PMID:16849596; Cchl<JR214> (somatic clone) PMID:16849596; Cchl<JV193> (somatic clone) PMID:16849596; 1 more
- MENE-DD3: MENE-DD3<DD3> (somatic clone) PMID:17947427
- nmo: nmo<P1> PMID:23428616
- Delta: Delta<RevF10> PMID:9655811; Delta<RevF10> (somatic clone) PMID:15809035
- kto: kto<T241> PMID:11171343; kto<T631> PMID:11171343; kto<T555> PMID:11171343
- CG11426: CG11426<d05846> (third instar larval stage) PMID:34047015
- smo: smo<3> (cell autonomous, somatic clone) PMID:15809036; smo<3> (cell non-autonomous, somatic clone) PMID:10683184; smo<3> (cell non-autonomous, somatic clone) PMID:15809036; 5 more
- nej: nej<8B27> (somatic clone, third instar larval stage) PMID:22095083
- MENE-MM15: MENE-MM15<MM15> (somatic clone) PMID:17947427
- osa: osa<308> (somatic clone) PMID:15020417
- Vha68-2: Vha68-2<R6> (somatic clone) PMID:20460366; Vha68-2<R6> (somatic clone) PMID:17947427
- InR: InR<304> (somatic clone) PMID:15454083
- Pten: Pten<117> (somatic clone, nutrition conditional) PMID:23853709; Pten<117> (somatic clone) PMID:23853709; Pten<1> (somatic clone) PMID:15454083; 1 more
- GatA: GatA<JV87> (somatic clone) PMID:16849596; GatA<JR113> (somatic clone) PMID:16849596; GatA<JR94> (somatic clone) PMID:16849596; 2 more
- MENE-GG12: MENE-GG12<GG12> (somatic clone) PMID:17947427
- Dref: Dref<UAS.cSa> (third instar larval stage) PMID:17535248
- lin: lin<A25> (larval stage, somatic clone) PMID:39137945
- lsn: lsn<SS6> (somatic clone, third instar larval stage) PMID:27056762; lsn<ZZ13> (somatic clone) PMID:20460366
- Egfr: Egfr<E1> PMID:25058496; Egfr<E3> (larval stage) PMID:11257224; Egfr<tsla> (larval stage) PMID:11257224; 7 more
- ci: ci<94> (somatic clone) PMID:17981140; ci<94> (cell autonomous, somatic clone) PMID:15809036
- Pka-C1: Pka-C1<01272> (somatic clone) PMID:8575324
- JR107: JR107<JR107> (somatic clone) PMID:16849596
- bdg: bdg<90> PMID:17890365
- PolG1: PolG1<3> PMID:10581287; PolG1<9> PMID:10581287
- dup: dup<hsp70.Tag:MYC> PMID:15342466
- cutlet: cutlet<unspecified> PMID:11161570; cutlet<rJ865a> (somatic clone) PMID:11161570
- L: L<2> PMID:21920354; L<si> (third instar larval stage) PMID:20339377; L<rev6-3> (somatic clone) PMID:21920354; 5 more
- Usp47: Usp47<Δ1> (pupal stage) PMID:18160715
- Vps45: Vps45<GG11> (somatic clone) PMID:17947427
- Dp: Dp<unspecified> PMID:18688282
- PolE2: PolE2<LL07627> (third instar larval stage) PMID:24224125
- Mbs: Mbs<T541> (somatic clone) PMID:15075368; Mbs<T791> (somatic clone) PMID:15075368; Mbs<T666> (somatic clone) PMID:15075368
- cln: cln<SF3-2> PMID:10747059
- JR8: JR8<JR8> (somatic clone) PMID:16849596
- spi: spi<SC1> (larval stage, somatic clone) PMID:11257224; spi<1> (somatic clone) PMID:10887159
- Parp1 (Poly-(ADP-ribose) polymerase 1): Parp1<GMR.PU> PMID:11744702
- vito: vito<e03237> PMID:21177347
- fzr: fzr<x-3> PMID:16098963; fzr<B> (somatic clone - tissue specific) PMID:34788397; fzr<7C2> (somatic clone, third instar larval stage) PMID:22095083
- Rca1: Rca1<GMR.PD> (third instar larval stage) PMID:9000053; Rca1<hs.PD> (third instar larval stage) PMID:9000053
- Mer: Mer<3> PMID:10683183; Mer<B2> (pupal stage, somatic clone) PMID:17258190
- lz (lozenge): lz<ts1> (heat sensitive) PMID:12690448; lz<8> PMID:12690448; lz<delicato> PMID:12690448; 22 more
- hth (homothorax): hth<Meis1-P2> (somatic clone) PMID:12231630
- Nos: Nos<hs.PK> (larval stage) PMID:10801421
- toy: toy<G7.39> PMID:11830564
- CDase: CDase<1> PMID:18184565
- brm: brm<T485> (somatic clone) PMID:15020417; brm<T808> (somatic clone) PMID:15020417; brm<T362> (somatic clone) PMID:15020417
- gl: gl<3> (third instar larval stage) PMID:27105580; gl<60j> (third instar larval stage) PMID:27105580; gl<60j> (third instar larval stage) PMID:26952983; 2 more
- SCCRO: SCCRO<UAS.Tag:HA> (somatic clone, third instar larval stage) PMID:26792857; SCCRO<J34> (somatic clone, third instar larval stage) PMID:26792857
- hyd (hyperplastic discs): hyd<15> (larval stage, somatic clone) PMID:39137945; hyd<K3.5> (cell non-autonomous, somatic clone) PMID:12421709
- emc (extra macrochaetae): emc<AP6> (somatic clone) PMID:22078884
- Nedd8 (Nedd8 ubiquitin like modifier): Nedd8<AN015> (somatic clone) PMID:12231629
- wdb: wdb<IP> (somatic clone) PMID:18827008
- Jra (Jun-related antigen): Jra<Asp.hs.sev> PMID:10903185
- cnk: cnk<sag13L> PMID:10906455; cnk<sag13L> PMID:9927462; cnk<sag32-3> PMID:9927462
- ArgRS-m: ArgRS-m<JP782> (somatic clone) PMID:16849596; ArgRS-m<JR247> (somatic clone) PMID:16849596; ArgRS-m<JR101> (somatic clone) PMID:16849596; 6 more
- crb: crb<11A22> (somatic clone) PMID:20110329; crb<11A22> (somatic clone, third instar larval stage) PMID:20110329
- klar: klar<marb-BX3> (ectopic) PMID:14617811; klar<1> PMID:9491895
- foi (fear-of-intimacy): foi<D3-66> PMID:15464587; foi<B1-089> (somatic clone) PMID:15464587
- sgg: sgg<8C18> (somatic clone, third instar larval stage) PMID:22095083; sgg<M1-1> (somatic clone) PMID:9056781
- WASp: WASp<3> (somatic clone) PMID:14744998
- mor: mor<1> (somatic clone) PMID:10601025
- Dcp-1: Dcp-1<Prev1> PMID:16980627
- JV212: JV212<JV212> (somatic clone) PMID:16849596
- cos: cos<H29> (somatic clone) PMID:22677792
- Gmd: Gmd<B3-1> (third instar larval stage) PMID:21926302
- mtm (myotubularin): mtm<null> (larval stage, somatic clone) PMID:36285521
- Mad: Mad<12> (cell autonomous, somatic clone) PMID:15809036; Mad<B1> (posterior, somatic clone) PMID:9716539; Mad<1-2> (posterior, somatic clone) PMID:10683184
- Antp: Antp<Ctx> PMID:18367556
- mof: mof<1> (third instar larval stage) PMID:22072291
- par-1: par-1<W3> (somatic clone) PMID:16449319
- so: so<3> (somatic clone) PMID:9428512; so<1> (somatic clone) PMID:9428512; so<1> (somatic clone) PMID:16125693; 5 more
- ft: ft<8>; ft<G-rv> PMID:15652705; ft<k07918> (somatic clone) PMID:15652705; 2 more
- Pp1-87B: Pp1-87B<87Bg-3> (somatic clone) PMID:21399659
- Su(H): Su(H)<del47> (somatic clone) PMID:14702038; Su(H)<8> (somatic clone, cell autonomous) PMID:9655811; Su(H)<del47> (cell autonomous, somatic clone) PMID:15809036
- sesB: sesB<UAS.cKa> (third instar larval stage) PMID:17535248
- Schip1: Schip1<49> (larval stage, somatic clone) PMID:26954546
- bi: bi<Qd-For> (third instar larval stage) PMID:25781970; bi<D4> (somatic clone, third instar larval stage, ventral) PMID:25781970; bi<omb3-GAL4> (third instar larval stage, ventral) PMID:25781970
- p53: p53<5A-1-4> (conditional) PMID:18845846; p53<GMR.Ex> (pupal stage) PMID:19960025; p53<GMR.Ex> PMID:10778859; 3 more
- Rab5: Rab5<2> (somatic clone) PMID:17947427
- TSG101: TSG101<2> (somatic clone) PMID:17947427
- APP-BP1: APP-BP1<Ex62> (somatic clone) PMID:16628230; APP-BP1<Ex62> PMID:16628230
- Med (Medea): Med<BH1> (somatic clone) PMID:11290291
- Lam: Lam<04643> (ectopic, somatic clone) PMID:14617811; Lam<Ari3> (ectopic) PMID:14617811
- Sce: Sce<1> (somatic clone) PMID:19749759
- mRpL4: mRpL4<k14608> (somatic clone) PMID:16849596
- Rab11: Rab11<mo> PMID:16172984
- CycE: CycE<hs.PR> PMID:9171373; CycE<hs.Δ519C> PMID:11784102; CycE<hs.Δ195NΔ519C> PMID:11784102; 6 more
- DCTN1-p150: DCTN1-p150<t.hs> (third instar larval stage) PMID:9108366
- Sos: Sos<x122> (cell autonomous, somatic clone) PMID:15809036
- tefu: tefu<atm-8> (anterior, heat sensitive) PMID:15296750; tefu<Δ356> PMID:15296752
- okr: okr<17-11> (conditional) PMID:14711410
- bun: bun<A5G3> (conditional) PMID:21926302
- Myb: Myb<ΔC.GMR> PMID:11847115
- Cul1: Cul1<16E> (somatic clone) PMID:17981140
- RNaseZ: RNaseZ<ED24> (cell autonomous, somatic clone) PMID:23867108
- MENE-WW14: MENE-WW14<WW14> (somatic clone) PMID:17947427
- eyg: eyg<1> PMID:12756177; eyg<123M11> PMID:14702038; eyg<1> PMID:9716539; 6 more
- mrn: mrn<9> PMID:17986012; mrn<9> (somatic clone) PMID:17986012; mrn<1> (somatic clone) PMID:17986012
- Magi: Magi<ex214> (pupal stage, somatic clone) PMID:25725070
- Kap-alpha3: Kap-α3<D93> (somatic clone, third instar larval stage) PMID:23840889
- wg (wingless): wg<l-12> PMID:9630745; wg<l-16> PMID:17021046; wg<l-17> (somatic clone) PMID:15511643
- l(2)gl (lethal (2) giant larvae): l(2)gl<40-15> (somatic clone) PMID:17947427; l(2)gl<4> (somatic clone) PMID:17947427; l(2)gl<4> PMID:11493541; 1 more
- Psn: Psn<B3> PMID:10491396; Psn<46> PMID:10493744; Psn<W6> PMID:10493744; 3 more
- shi: shi<7C7> (somatic clone, third instar larval stage) PMID:22095083; shi<7C7> (somatic clone) PMID:25790850
- ey: ey<1> PMID:11257223; ey<2> PMID:16780828; ey<2> PMID:14981517
- E(z): E(z)<T643> (somatic clone) PMID:15020417
- gig (gigas): gig<192> (ectopic, somatic clone) PMID:11348591; gig<192> (somatic clone) PMID:11348591; gig<192> (somatic clone) PMID:20808898
- da (daughterless): da<10> (larval stage, somatic clone) PMID:39041866; da<10> (somatic clone) PMID:22078884
- hook: hook<1> PMID:21562262
- mib1: mib1<EY09780> PMID:15930117

Further genes annotated to more specific terms (39):
- 2033
- aos (argos)
- aux (auxilin)
- Bar (Bar)
- bel (belle)
- br (broad)
- CCT4 (Chaperonin containing TCP1 subunit 4)
- chic (chickadee)
- dac (dachshund)
- dgo (diego)
- dia (diaphanous)
- dpp (decapentaplegic)
- Dr (Drop)
- ecd (ecdysoneless)
- Egfr::tor
- gish (gilgamesh)
- LanA (Laminin A)
- lqf (liquid facets)
- mask (multiple ankyrin repeats single KH domain)
- mbt (mushroom bodies tiny)
- mir-8 (mir-8 stem loop)
- msk (moleskin)
- msn (misshapen)
- Orc1 (Origin recognition complex subunit 1)
- peb (pebbled)
- Rala (Ras-like protein A)
- rdx (roadkill)
- Rho1 (Rho1)
- ro (rough)
- Rok (Rho kinase)
- S6kII (Ribosomal protein S6 kinase II)
- sdk (sidekick)
- sev::tor
- shg (shotgun)
- sno (strawberry notch)
- sqh (spaghetti squash)
- sty (sprouty)
- svp (seven up)
- usp (ultraspiracle)

Identifier: FBbt:00001768
Parent terms: is a imaginal disc; is a anterior ectoderm derivative; part of eye-antennal disc
Child terms with annotated genes: eye disc morphogenetic furrow (49); eye disc anterior to the morphogenetic furrow (3); eye disc posterior to the morphogenetic furrow (56); eye disc posterior compartment (5); eye disc anterior compartment (2); eye disc ventral compartment (1)
